Organism: Macaca mulatta
Source: Gene Ontology annotations
Aspect: molecular function
Evidence codes: IBA biological aspect of ancestor; IEA electronic annotation

Genes annotated directly (1):
- RFK: enables, IBA; IEA

GO term: riboflavin kinase activity
Catalysis of the reaction: ATP + riboflavin = ADP + FMN + 2 H+.
Identifier: GO:0008531
Parent terms: is a kinase activity; is a phosphotransferase activity, alcohol group as acceptor
